Organism: Homo sapiens
Source: Gene Ontology annotations
Aspect: molecular function
Evidence codes: EXP inferred from experiment; IBA biological aspect of ancestor; IDA direct assay; IEA electronic annotation; IMP mutant phenotype; ISS sequence or structural similarity; TAS traceable author statement

Genes annotated directly (8):
- DHX36 (DEAH-box helicase 36): enables, IDA PMID:18842585; IDA PMID:20472641; IDA PMID:21149580; IDA PMID:21846770; 7 more
- DHX30 (DExH-box helicase 30): enables, IBA
- MCRS1 (microspherule protein 1): enables, IDA PMID:16571602; IEA
- GRSF1 (G-rich RNA sequence binding factor 1): enables, TAS
- AFF2 (ALF transcription elongation factor 2): enables, ISS; IEA
- XRN1 (5'-3' exoribonuclease 1): enables, ISS
- FMR1 (fragile X messenger ribonucleoprotein 1): enables, IDA PMID:18653529; EXP (has input RNAcentral:URS000080DFC8) PMID:21642970; IDA PMID:25464849; EXP (has input RNAcentral:URS0000868538) PMID:26374839
- LIN28A (lin-28 RNA binding posttranscriptional regulator A): enables, ISS; IEA

GO term: G-quadruplex RNA binding
Binding to a G-quadruplex RNA structure, in which groups of four guanines adopt a flat, cyclic hydrogen-bonding arrangement known as a guanine tetrad.
Identifier: GO:0002151
Synonyms: G quadruplex binding; G quartet RNA binding
Parent terms: is a RNA binding
